Hormone ligand-binding receptors
Homo sapiens, Harmonizome dataset Reactome Pathways 2024

Link: https://reactome.org/PathwayBrowser/#/R-HSA-375281
Set type: pathway
Association: protein-pathway associations from curated pathways
Measurement: association by literature curation

Genes (12):
- CGA (glycoprotein hormones, alpha polypeptide)
- FSHB (follicle stimulating hormone subunit beta)
- FSHR (follicle stimulating hormone receptor)
- GNRH1 (gonadotropin releasing hormone 1)
- GNRH2 (gonadotropin releasing hormone 2)
- GNRHR (gonadotropin releasing hormone receptor)
- GPHA2 (glycoprotein hormone subunit alpha 2)
- GPHB5 (glycoprotein hormone subunit beta 5)
- LHB (luteinizing hormone subunit beta)
- LHCGR (luteinizing hormone/choriogonadotropin receptor)
- TSHB (thyroid stimulating hormone subunit beta)
- TSHR (thyroid stimulating hormone receptor)
